Factor: ZNF512B (zinc finger protein 512B)
Species: Homo sapiens
Database: GTRD 20.06
Method: at least one ChIP-seq meta-cluster of the factor in the promoter, -1000 to +100 bp from the transcription start site

Bound genes (242):
LAPTM4B, RUBCNL, ERICH6-AS1, ETS2, ZNF581, BRINP3, LOC101929756, KNSTRN, ERICH6, STAU1, NKD2, NECTIN2, NOVA1, FAM217B, ARFRP1, BUD23, SMG7-AS1, TGFB3, RNU4-13P, PPP5D1P, SMAD5, DICER1-AS1, ZNF512B, BTN2A1, CELF4,
KBTBD4, TBKBP1, IQGAP2, TENM4, FAM107B, PITX3, ZMIZ1-AS1, RNU4-2, ZFPM2, RNVU1-15, CAMK2N1, ENSG00000237419, CDH4-AS1, SHOX2, PGAP1, TSC22D4, UFSP1, TM4SF1, ZMIZ1, SSBP2, STX18, ZBTB4, LRRC14B, CNOT6, ENSG00000277524,
ARHGEF5, PHF21A, CBR4, HUS1, ENSG00000263453, SEMA3A, DNAAF11, DPYSL3, SEMA4D, AC027801.1, LOC100288637, MMP16, COL6A3, NBR2, SPATS2L, ZNF350, ZCCHC24, MMD, MIR4291, GPC6, ZGPAT, GAD1, TRAPPC9, MLH3, NME2,
NOX5, GFI1B, HRK, RPS19, TMEM68, DHPS, ENSG00000232903, CATSPERG, SNX16, SMAD3, FAM133B, IRX4, ENSG00000181222, STX18-AS1, GPR78, KLF6, ACO1, KMT5B, GDF11, SLC16A5, CSTB, TSHZ2, TG, MICA, GPR158,
NR2F1, AMPD3, GNAS, ENSG00000275646, TBC1D30, AMD1, PFKP, ENSG00000237637, F12, ATG4B, ARID2, RNFT2, PHLDB1, TOB1-AS1, ENSG00000251508, KLHL22, C2orf42, ODAD2, SCARB1, AC093503.1, BCL11B, LINC01750, RGS9, BBX, FOXI1,
LOC102723324, NOVA1-DT, CLBA1, Y_RNA, ISLR2, AC239799.1, SLC25A6, BTN2A2, NR1D2, CLMN, MIR3124, PLEKHA4, CHRAC1, SELL, KRTAP1-3, DICER1, TFAP2A, Metazoa_SRP, ARHGAP5, CEBPB-AS1, MECOM, RAB7A, ENSG00000233792, BRD7, AP002478.2,
THAP4, ANTXR1, BRINP3-DT, CACNA1A, TUBB8, NPR3, PRDM6, AC009812.1, GRK6, LOC101927822, CALM3, LRP6, SMARCD2, ZNF253, ENSG00000232296, SYMPK, PKM, LINC01168, HOXD11, SMAP2, DDX55, ENSG00000253553, SMG1, CDC42EP4, SDC2,
FIGN, SLC35A4, FAM204A, ENSG00000277994, PCNX2, ENSG00000197099, AL033528.2, ZBTB10, SH3BP5L, LOC283038, BCL7A, ENSG00000251445, PRKCE, PLD3, NDUFAF6, ONECUT1, TOB1, MAGI1, MEIS2, ZNF114, GATA3, RPL5, MIR378A, PREX1, ARRB1,
TPST1, FGF13, AC087752.3, DTWD1, AXIN2, SMG7, OTUD1, TCP11L1, ENSG00000259347, ASPHD2, METTL4, VSTM2A, PRKCA, FGD3, NDC80, NDUFS3, TRPS1, PAWR, SYCP2, SOX6, NOTCH2NLA, FOXP2, FAM241B, LINC01132, NR2F1-AS1,
FAM227B, CXXC1, KCNG1, ATL2, FST, ERN1, GS1-204I12.4, CATSPERE, C19orf47, TP53INP1, ENSG00000270982, ADAMTS9, MACROD1, VEZT, APBB3, DHRS13, ZNF580
